Organism: Homo sapiens
Source: ScType database
Tissue: Liver

Expressed markers (9):
- CD9 (CD9 molecule)
- ENPP3 (ectonucleotide pyrophosphatase/phosphodiesterase 3)
- FCER1A (Fc epsilon receptor Ia)
- FCER2 (Fc epsilon receptor II)
- IL2RA (interleukin 2 receptor subunit alpha)
- ISG20 (interferon stimulated exonuclease gene 20)
- KIT (KIT proto-oncogene, receptor tyrosine kinase)
- SLC18A2 (solute carrier family 18 member A2)
- TPSB2 (tryptase beta 2)

Cell type: Mast cells, Liver
